Organism: Homo sapiens
Source: Harmonizome dataset GO Molecular Function Annotations 2025
Set type: molecular function
Association: gene-molecular function associations from curated gene annotations
Measurement: association by literature curation

Genes (207):
ADSS1, ADSS2, AGAP2, AKR1B10, ANXA6, ARF1, ARF3, ARF4, ARF5, ARF6, ARFIP2, ARFRP1, ARHGEF5, ARL11, ARL14, ARL17B, ARL2, ARL3, ARL4A, ARL4C, ARL4D, ARL5A, ARL5B, ARL5C, ARL6,
ARL8A, ARL8B, ATL1, ATL2, ATL3, BCL11B, BMS1, CDC42, CPLANE2, CRACR2A, DIRAS1, DIRAS2, DIRAS3, DNM2, DRG2, DYNC1LI1, EEF1A1, EIF2B2, EIF5B, ERAS, GBP1, GBP2, GBP4, GBP5, GBP6,
GBP7, GCH1, GIMAP7, GMNN, GNA11, GNA14, GNA15, GNAI1, GNAQ, GNAT1, GNAT2, GNL1, GNL2, GNL3, GRID1, GRID2, GTPBP10, GTPBP2, GTPBP4, HRAS, IFT27, INSR, IRGQ, LANCL2, LOC107984156,
LRRK2, LSG1, MFHAS1, MMAA, MRAS, MTG2, MX2, NCOA3, NME1, NMUR2, NOA1, NRAS, PCK1, PIP4K2B, RAB10, RAB11A, RAB13, RAB14, RAB1B, RAB21, RAB22A, RAB25, RAB26, RAB27A, RAB27B,
RAB28, RAB29, RAB2A, RAB2B, RAB30, RAB31, RAB32, RAB33A, RAB33B, RAB34, RAB35, RAB36, RAB37, RAB38, RAB39A, RAB39B, RAB42, RAB43, RAB44, RAB4A, RAB4B, RAB5A, RAB6A, RAB7A, RAB8A,
RAB9A, RABL3, RABL6, RAC2, RALA, RALB, RAN, RANBP17, RAP1A, RAP1B, RAP2A, RAP2B, RAP2C, RASEF, RASL12, REM1, REM2, RERG, RHEB, RHEBL1, RHOA, RHOB, RHOBTB1, RHOBTB2, RHOC,
RHOF, RHOG, RHOH, RHOJ, RHOQ, RHOT1, RHOT2, RHOU, RHOV, RIGI, RIT2, RNASE1, RND1, RND2, RND3, RNF112, RRAD, RRAGA, RRAGB, RRAGC, RRAGD, RRAS, RRAS2, SCG5, SEPHS1,
SEPTIN12, SEPTIN4, SEPTIN6, SRP54, TGM2, THG1L, TRIM23, TSR1, TUBA1A, TUBA1B, TUBA1C, TUBA3C, TUBA3D, TUBA3E, TUBA4A, TUBA8, TUBAL3, TUBB, TUBB2A, TUBB2B, TUBB3, TUBB4A, TUBB4B, TUBB6, TUBB8,
TUBB8B, TUBD1, TUBE1, TUBG1, TUBG2, TUFM, VTA1

Gene list: GTP binding
Interacting selectively and non-covalently with GTP, guanosine triphosphate. (Gene Ontology, GO_0005525)
Link: http://amigo.geneontology.org/amigo/term/GO:0005525
